microRNA set: regulation of DNA double-strand break processing (GO:1903775)
Species: Mus musculus
Database: miEAA, GO Annotations indirect mature

microRNAs (7):
mmu-miR-1195, mmu-miR-1199-5p, mmu-miR-298-5p, mmu-miR-3089-5p, mmu-miR-709, mmu-miR-804, mmu-miR-876-5p
